ATP-dependent diacylglycerol kinase activity
Drosophila melanogaster, Gene Ontology annotations

Catalysis of the reaction: a 1,2-diacyl-sn-glycerol + ATP = a 1,2-diacyl-sn-glycero-3-phosphate + ADP + H+.

Identifier: GO:0004143
Synonyms: diacylglycerol kinase activity (ATP)
Parent terms: is a lipid kinase activity; is a phosphotransferase activity, alcohol group as acceptor
Aspect: molecular function
Evidence codes: IBA biological aspect of ancestor; IDA direct assay; IEA electronic annotation; IMP mutant phenotype; ISS sequence or structural similarity

Genes annotated directly (6):
- Dgk (Diacyl glycerol kinase): enables, IDA PMID:1322704; IEA; IBA
- Dgkepsilon (Diacyl glycerol kinase epsilon): enables, IDA PMID:11336805; IEA; IBA
- rdgA (retinal degeneration A): enables, IMP PMID:2538432; IEA; IBA; ISS PMID:8248222
- Mulk (Multi-substrate lipid kinase): enables, IEA; IBA
- CG34384 (uncharacterized protein): enables, IEA; ISS; IBA
- CG31140 (uncharacterized protein): enables, IEA; ISS; IBA
